Gene class: Peroxisomes (subcellular location)
Species: Homo sapiens
Database: Human Protein Atlas

Genes (24):
- ABCD3 (ATP binding cassette subfamily D member 3)
- ACAA1 (acetyl-CoA acyltransferase 1)
- ACBD5 (acyl-CoA binding domain containing 5)
- ACOX1 (acyl-CoA oxidase 1)
- ACOX3 (acyl-CoA oxidase 3, pristanoyl)
- AGPS (alkylglycerone phosphate synthase)
- AMACR (alpha-methylacyl-CoA racemase)
- DECR2 (2,4-dienoyl-CoA reductase 2)
- ECI2 (enoyl-CoA delta isomerase 2)
- FAR1 (fatty acyl-CoA reductase 1)
- GSTK1 (glutathione S-transferase kappa 1)
- HSD17B4 (hydroxysteroid 17-beta dehydrogenase 4)
- PECR (peroxisomal trans-2-enoyl-CoA reductase)
- PEX1 (peroxisomal biogenesis factor 1)
- PEX13 (peroxisomal biogenesis factor 13)
- PEX14 (peroxisomal biogenesis factor 14)
- PEX19 (peroxisomal biogenesis factor 19)
- PEX3 (peroxisomal biogenesis factor 3)
- PLIN1 (perilipin 1)
- PRRT4 (proline rich transmembrane protein 4)
- PXMP4 (peroxisomal membrane protein 4)
- SCP2 (sterol carrier protein 2)
- SLC25A17 (solute carrier family 25 member 17)
- TMEM41B (transmembrane protein 41B)
